# early-onset vitamin B6-dependent epilepsy 4

Organism: Xenopus laevis
Source: Alliance of Genome Resources disease annotations
Evidence codes: IEA electronic annotation

A pyridoxine-dependent epilepsy that has material basis in homozygous or compound heterozygous mutation in the ALDH7A1 gene on chromosome 5q23.2.

Associated genes (2):
- aldh7a1.S (aldehyde dehydrogenase 7 family member A1 S homeolog): implicated via orthology, IEA based on ALDH7A1 (Hsa)
- aldh7a1.L (aldehyde dehydrogenase 7 family member A1 L homeolog): implicated via orthology, IEA based on ALDH7A1 (Hsa)

Identifier: DOID:0070519
Synonyms: AASA dehydrogenase deficiency; antiquitin deficiency; EPEO4; EPILEPSY, EARLY-ONSET, 4, VITAMIN B6-DEPENDENT; PDE-ALDH7A1
Parent terms: is a pyridoxine-dependent epilepsy
